Organism: Homo sapiens
Source: ChEA3 tissue library, brain
Content: genes co-expressed with the factor in samples of this tissue

Co-expressed genes (300):
EVX1, KRT18P64, C1QL4, EVX2, LHX9, RP1-288M22.1, OR10V2P, CRABP1, ROBO3, RP11-139F4.2, CASZ1, MAB21L1, NKX1-1, GSTO3P, GOLGA2P7, MAB21L2, CRIPTOP7, SNRPCP14, GPC2, HCRT, VANGL2, DCC, RP11-157J24.1, PLPPR3, SCRT2,
CCNB1IP1P3, SEMA6C, HMGA1P3, ZSWIM4, MAP6, HAO2, RP5-875O13.7, ADAMTS7, IGLON5, TIMM9P3, DISP3, KIRREL2, TUBB, CNTFR, DCHS1, RP11-137L10.5, EFNA2, LLGL1, CLDN22, TUBB2B, RGMB, CITED2, TUBB3, ILF3, PABPC1P2,
RPL7AP23, WNT3A, IGFBPL1, F13B, ARHGAP33, DBN1, AC115283.1, RPL7P31, TWIST2, SCOCP1, TTYH3, DPYSL5, RP11-740N7.4, DOT1L, NOTCH3, CXCR4, DPYSL4, KCNK13, POU4F2, POLD2P1, FBN3, TRIM28, CACNA1H, DRAXIN, RPL18,
EEF2, OSBPL9P1, TNRC18, PLXNA3, KCTD9P1, RPL13P, MARCKSL1, MAGED4B, MAZ, PLXNA1, CYP1B1, ISCA1P2, KIF21B, PLCG1, CELSR3, RSPO1, LMNB2, RP11-216N14.5, ZMIZ1, CNTN2, EBF3, MEGF6, DDX17, AFDN, NONO,
PRR12, RPS3AP23, DPYSL3, VAT1, H1-10, KDM6B, TMEM132C, SMARCA4, CYTH2, ZIC1, RP11-815J4.7, COL18A1, PRSS56, WNT1, EPB41, NR2F1, TNPO1, VAV2, COL26A1, H1-0, UPK1A, NES, HNRNPK, NOTCH1, AGRN,
BAG6, PTPRS, B4GALNT4, KLHL17, APC2, SRRM2, RCOR2, CD24, AXIN2, LRRN1, NYNRIN, SMARCE1P4, RPL10, BAHCC1, CELF3, FSCN1, LTBP4, WLS, TCF3, CPSF1, GRIN2D, EIF4G2, CYP26C1, WASH5P, SBK1,
PPP1R18, POC1B-GALNT4, NKAIN1, CTD-2375G15.1, IGSF3, RAI1, LDB1, TMEFF1, RPL30P15, PBX2, CRB2, SFPQ, RND2, NSD2, ZBTB12, CSNK1E, PRRC2A, CPXM1, MYT1, SF3A2, PRRC2B, GMIP, LHX1, OVOL1, AFAP1,
APCDD1, COL2A1, GDF7, BMP4, CDH24, PCBP4, PDE3A, AGGF1P1, ADAMTS10, SLC25A29, CHD4, UNC5C, TEAD2, YAP1, CRMP1, RPS3A, CDON, ISYNA1, ZFTA, RNF44, PLEKHG2, ACTG1, MN1, NPR3, CTD-2318O12.1,
OR51C1, RPL7P15, MICAL1, RCN2, PTK7, HNRNPUL1, DDX39B, SETP2, MACROH2A2, EFNB3, ID1, ADGRG1, COLEC12, DACH1, RP11-242D8.2, ST8SIA2, AC006538.4, CACNG4, MEST, TPBG, HNRNPL, RPL29, PCDH18, NLGN2, RP11-256K7.1,
POU2F2, PLXNB1, BOC, RP11-778J16.2, MTA2, ABL1, CELSR2, GNAI2, PI4KAP2, ZNF618, HDAC6, ZNF664, FADS2, SF1, RPS3AP4, MMRN1, FASN, EEF1G, EN2, POLR2A, MAGED4, REN, WDR6, KHDRBS1, RP11-333E13.4,
UBA1, NOVA2, RP11-340I6.6, HNRNPA0, GNG8, PTOV1, ZIC3, CUL1P1, KHSRP, DDAH2, TSPAN11, RPL17P37, AP000619.5, U2AF2, SMARCB1, SCRIB, ZMYM3, EEF1A1, RNF40, RP11-29O13.1, LMNB1, FUS, SEMA3F, PHF21B, FNBP1L,
PEG10, YBX1, FAM185BP, MIDN, GTF2I, MAPK8, GLB1L, MRPL42P3, NYX, MEIS2, FBXL19, CNOT12, CCNL2, AC009336.19, STRN4, DMPK, BCL9, RP11-184C23.1, TPT1, OLIG3, NDOR1, GIGYF1, MEX3A, TBC1D16, LRRC55

Transcription factor: ATOH1 (atonal bHLH transcription factor 1)
